GO term: acetaldehyde dehydrogenase (NADP+) activity
Species: Saccharomyces cerevisiae S288C
Database: Gene Ontology annotations
Description: Catalysis of the reaction: acetaldehyde + NADP+ + H2O = acetate + NADPH + 2 H+.
Identifier: GO:0140088
Parent terms: is a aldehyde dehydrogenase (NADP+) activity
Aspect: molecular function
Evidence codes: EXP inferred from experiment; IEA electronic annotation

Genes annotated directly (3):
- ALD6 (aldehyde dehydrogenase (NADP(+)) ALD6): enables, EXP PMID:9473035; IEA
- ALD4 (aldehyde dehydrogenase (NADP(+)) ALD4): enables, EXP PMID:9473035; IEA
- ALD5 (aldehyde dehydrogenase (NAD(P)(+)) ALD5): enables, EXP PMID:9473035; IEA
